Relations of Homo sapiens LGALS13 in curated interaction databases, through Pathway Commons

LGALS13 interacts with ACTB (HPRD) [PMID 15009185]; ACTG1 (HPRD) [PMID 15009185]; ANXA2 (HPRD) [PMID 15009185]; BTBD1 (IntAct/BioGRID) [PMID 28514442, 33961781]; CENPV (IntAct/BioGRID) [PMID 28514442, 33961781]; CREB5 (IntAct/BioGRID) [PMID 21516116, 32296183]; DNPEP (IntAct/BioGRID) [PMID 28514442, 33961781]; HOXA1 (IntAct/BioGRID) [PMID 25416956, 32296183]; NUFIP2 (IntAct/BioGRID) [PMID 25416956]; OTX1 (IntAct/BioGRID) [PMID 32296183]; PACSIN3 (IntAct/BioGRID) [PMID 25416956]; PHLDA1 (BioGRID) [PMID 32296183]; POLR1A (IntAct/BioGRID) [PMID 28514442]; POU4F2 (IntAct/BioGRID) [PMID 32296183]; PWP1 (IntAct/BioGRID) [PMID 28514442, 33961781]; UBB (IntAct/BioGRID) [PMID 28514442, 33961781].